rough endoplasmic reticulum lumen
Xenopus tropicalis, Gene Ontology annotations

The volume enclosed by the membranes of the rough endoplasmic reticulum.

Identifier: GO:0048237
Synonyms: RER lumen; rough ER lumen
Parent terms: is a endoplasmic reticulum lumen; part of rough endoplasmic reticulum
Aspect: cellular component
Evidence codes: IBA biological aspect of ancestor

Genes annotated directly (1):
- lrpap1 (LDL receptor related protein associated protein 1): is active in, IBA
